Organism: Mus musculus
Source: MSigDB 2026.2.Mm, GO biological process

Members (17):
Atl1, Atl3, Lpcat3, Bnip1, Vapb, Arl6ip1, Vcpip1, Rtn1, Reep5, Rtn3, Rtn4, Rtn2, Atl2, Trdn, Stx18, Tmed2, Steep1

Gene set: GOBP_ENDOPLASMIC_RETICULUM_MEMBRANE_ORGANIZATION
endoplasmic reticulum membrane organization
Exact source: GO:0090158
